Organism: Mus musculus
Source: Alliance of Genome Resources curated wild-type expression
Aspect: anatomical structure

Genes expressed here (63):
- Twist1 (twist basic helix-loop-helix transcription factor 1): (TS20, RNA in situ) PMID:8573722
- Atf2 (activating transcription factor 2): (TS21, RNA in situ) PMID:19712269; (TS20, RNA in situ) PMID:19712269
- Col2a1 (collagen, type II, alpha 1): (TS23, RNA in situ) PMID:19185060; (TS20, RNA in situ) PMID:10495271; 10 more
- Dcx (doublecortin): (TS20, knock-in reporter) PMID:21162077
- Cdkn1a (cyclin dependent kinase inhibitor 1A): (TS23, RNA in situ) PMID:7863329
- Fgfr1 (fibroblast growth factor receptor 1): (TS20, RNA in situ) PMID:1315677
- Notch1 (notch 1): (TS20, immunohistochemistry) PMID:14586790
- Hoxd12 (homeobox D12): (TS20, RNA in situ) PMID:2574828
- Tbx5 (T-box 5): (TS21, RNA in situ) PMID:8798150
- Sfrp5 (secreted frizzled-related sequence protein 5): (TS23, RNA in situ) PMID:19185060
- Pthlh (parathyroid hormone-like peptide): (TS20, RNA in situ) PMID:8840192
- Col9a1 (collagen, type IX, alpha 1): (TS20, RNA in situ) PMID:8952549
- Casp1 (caspase 1): (TS20, immunohistochemistry) PMID:34502478
- Hoxd11 (homeobox D11): (TS20, RNA in situ) PMID:2574828
- Sfrp1 (secreted frizzled-related protein 1): (TS23, RNA in situ) PMID:19185060
- Wnt5b (WNT family member 5B): (TS23, RNA in situ) PMID:19185060
- Ror2 (receptor tyrosine kinase-like orphan receptor 2): (TS20, RNA in situ) PMID:14745966; (TS21, knock-in reporter) PMID:10700181
- Cxcl14 (C-X-C motif chemokine ligand 14): (TS20, RNA in situ) PMID:21038449
- Nedd4 (neural precursor cell expressed, developmentally down-regulated 4): (TS21, RNA in situ) PMID:10842081
- Hoxd4 (homeobox D4): (TS20, RNA in situ) PMID:2574828
- Col10a1 (collagen, type X, alpha 1): (TS23, RNA in situ) PMID:19185060; (TS22, RNA in situ) PMID:8952549
- Sparc (secreted acidic cysteine rich glycoprotein): (TS21, RNA in situ) PMID:3339096
- Sox9 (SRY (sex determining region Y)-box 9): (TS20, RNA in situ) PMID:23792766; (TS20, RNA in situ) PMID:9755172; 7 more
- Pcsk6 (proprotein convertase subtilisin/kexin type 6): (TS20, RNA in situ) PMID:9291583
- Tnn (tenascin N): (TS21, RNA in situ) PMID:17395156
- Col11a2 (collagen, type XI, alpha 2): (TS20, RNA in situ) PMID:18644788
- Hyls1 (HYLS1, centriolar and ciliogenesis associated): (TS23, RNA in situ) PMID:15843405
- Mafb (MAF bZIP transcription factor B): (TS21, RNA in situ) PMID:9256349
- Hoxd10 (homeobox D10): (TS20, RNA in situ) PMID:2574828
- Matn1 (matrilin 1, cartilage matrix protein): (TS21, immunohistochemistry) PMID:11102754
- Wnt5a (WNT family member 5A): (TS20, RNA in situ) PMID:2279700
- Rxrg (retinoid X receptor gamma): (TS20, RNA in situ) PMID:8199055
- Fgfr2 (fibroblast growth factor receptor 2): (TS20, RNA in situ) PMID:1315677
- Pth1r (parathyroid hormone 1 receptor): (TS23, RNA in situ) PMID:7524627
- Atf5 (activating transcription factor 5): (TS23, RNA in situ) PMID:19712269; (TS21, RNA in situ) PMID:19712269; 2 more
- Frzb (frizzled-related protein): (TS23, RNA in situ) PMID:19185060
- Ctdnep1 (CTD nuclear envelope phosphatase 1): (TS20, knock-in reporter) PMID:25155999
- P3h3 (prolyl 3-hydroxylase 3): (TS20, RNA in situ) PMID:18798549
- Plagl1 (pleiomorphic adenoma gene-like 1): (TS20, RNA in situ) PMID:11578877
- Cyp26b1 (cytochrome P450, family 26, subfamily b, polypeptide 1): (TS20, RNA in situ) PMID:11744378
- Amer2 (APC membrane recruitment 2): (TS20, RNA in situ) PMID:20503382
- Wnt7b (WNT family member 7B): (TS23, RNA in situ) PMID:19185060; (TS21, RNA in situ) PMID:19185060
- Gli3 (GLI-Kruppel family member GLI3): (TS20, RNA in situ) PMID:9152009
- Rarg (retinoic acid receptor, gamma): (TS20, RNA in situ) PMID:2161730; (TS20, RNA in situ) PMID:2556642
- Gli1 (GLI-Kruppel family member GLI1): (TS23, RNA in situ) PMID:9152005; (TS20, RNA in situ) PMID:11472848
- Tbx4 (T-box 4): (TS20, RNA in situ) PMID:24347445
- Bmp7 (bone morphogenetic protein 7): (TS21, RNA in situ) PMID:7490098; (TS20, RNA in situ) PMID:8792608
- P3h1 (prolyl 3-hydroxylase 1): (TS21, RNA in situ) PMID:18798549; (TS20, RNA in situ) PMID:18798549
- Gli2 (GLI-Kruppel family member GLI2): (TS20, RNA in situ) PMID:11472848
- Wnt11 (WNT family member 11): (TS23, RNA in situ) PMID:19185060; (TS21, RNA in situ) PMID:19185060
- Hoxd9 (homeobox D9): (TS20, RNA in situ) PMID:2574828
- Sox6 (SRY (sex determining region Y)-box 6): (TS20, RNA in situ) PMID:9755172
- Sox5 (SRY (sex determining region Y)-box 5): (TS20, RNA in situ) PMID:9755172
- Neo1 (neogenin): (TS20, RNA in situ) PMID:12351186; (TS21, RNA in situ) PMID:12351186
- Fn1 (fibronectin 1): (TS20, immunohistochemistry) PMID:8937746
- Nfatc1 (nuclear factor of activated T cells, cytoplasmic, calcineurin dependent 1): (TS20, RNA in situ) PMID:31591237
- Foxa3 (forkhead box A3): (TS21, RNA in situ) PMID:8187630
- Kat5 (K(lysine) acetyltransferase 5): (TS23, immunohistochemistry) PMID:18390577
- Trps1 (transcriptional repressor GATA binding 1): (TS20, RNA in situ) PMID:14516672
- Runx2 (runt related transcription factor 2): (TS20, RNA in situ) PMID:9182762
- Unc5c (unc-5 netrin receptor C): (TS20, RNA in situ) PMID:12351186; (TS21, RNA in situ) PMID:12351186
- Matn3 (matrilin 3): (TS21, immunohistochemistry) PMID:11102754
- Sema3a (sema domain, immunoglobulin domain (Ig), short basic domain, secreted, (semaphorin) 3A): (TS21, knock-in reporter) PMID:9331345

Further genes annotated to more specific terms (49):
Rbl1, Ccn2, Ndrg2, Runx3, Shox2, Igf2, Bmp4, Rara, Fgf20, Irx2, 9530018H14Rik, Rbl2, Ihh, Gas1, Wif1, Zscan10, Fgf9, Bmp2, Hoxd8, Igf1r, Met, Osr2, Boc, Igfbp5, Cdon,
Fgf12, Foxo1, Gata6, Hoxa10, Tbx2, Pkdcc, Gdf5, Stc1, Irx1, Lgr5, Tcf7l2, Ptch1, Robo2, Spred2, Smad5, Cpxm1, Bcl2, Robo1, Smad1, Papss2, Extl1, Nog, Bmp6, Hoxd13

Structure: forelimb pre-cartilage condensation
Identifier: EMAPA:32625
Parent terms: is a limb pre-cartilage condensation; part of forelimb mesenchyme
Child terms with annotated genes: radius-ulna pre-cartilage condensation (19); humerus pre-cartilage condensation (24); hand pre-cartilage condensation (50)
